# MAFK (MAF bZIP transcription factor K)

Organism: Homo sapiens
Source: ChEA3 tissue library, pancreas
Content: genes co-expressed with the factor in samples of this tissue

Co-expressed genes (300):
MSLN, FA2H, RNPEPL1, MFSD12, CLEC16A, KLK11, SLC12A7, ITPKA, MGLL, FSTL3, SPOCK2, PMEPA1, ZBTB7B, RHOBTB2, FZR1, CAPN10, MTCO2P12, SIRT7, CD151, BCAR1, IQCE, TRIM8, CTSE, TEKTIP1, CACNB3,
RAB40C, BRAT1, RP11-15J10.9, LRFN4, CCDC9, JUP, MICALL2, CTDSP1, LFNG, GRK2, SPINK4, SPTBN5, DGKQ, SSH3, MAP3K11, MUCL3, EPN1, CAPG, PHRF1, RPUSD1, SRC, PRR12, MVP, PNPLA2, TRIM47,
SLC67A1, AXIN1, LRCH4, SYNGR2, HGS, PKP3, RASSF7, FBXW5, KLHL25, UNC93B1, NRBP2, DMWD, CNOT12, NFKB2, PWWP2B, TRIM56, LZTS2, MYRF, RP11-719K4.3, IGSF8, TECPR1, GHRHR, ABTB1, SLC12A9, CARD10,
RP5-979D14.1, GRAMD1A, ARRDC2, DUOXA1, FAAP100, BOK, OSBPL5, CLCF1, VWA2, MISP, INPP5E, RP11-460E7.9, UBALD1, ZNF213, TRAPPC14, PIP5K1C, CASKIN2, TICAM1, SIX5, TRIM11, PML, FHIP1B, OGFR, CAPN15, PGAP6,
SAMD10, TBC1D10B, TMEM63B, PIGQ, TJP3, ESRRA, E4F1, SLC39A13, LIME1, TMC6, EHBP1L1, LRRC56, ARHGEF16, SACK1E, RAB43, STK11, ELMO3, TEPSIN, ZBTB7A, PCYT2, KMT2B, PACS2, EML3, CARNS1, RHOT2,
MROH1, MIGA2, ZNF205, SH3GLB2, NBEAL2, RFX1, AGAP3, SIGIRR, REXO1, NIBAN2, PLEKHH3, ZGPAT, ZDHHC11, ENTPD2, EGLN2, RTKN, SBNO2, MED25, PHETA1, ANKMY1, ABHD17A, TRAF2, ZNF517, PPP1R12C, PLEKHN1,
HSF1, LTK, ANAPC2, HDAC7, MST1R, NR1I2, ZNF865, MYO15B, TTC7A, CTBP1, SLC8B1, ANKRD9, SLC26A1, ARHGEF18, ARHGAP27, BTBD2, LSR, DGKZ, CDIPT, PLXNA3, SLC44A4, SLC35C1, SH2D3A, ZNF526, CLCN7,
ZNF276, DVL1, RP11-460E7.8, RABEP2, LMNTD2, CPA6, SCRIB, SLC2A4RG, ATOSB, TCIRG1, KCNN4, ARRDC1, KCNK6, ZMIZ2, CPTP, LMF2, PROB1, POLM, TMPRSS3, MARK2, STK25, SHARPIN, POLRMT, SERINC2, RARA,
GSDMD, HDAC11, CREB3L1, PPP1R37, TNRC18, CLTB, AP5Z1, PACS1, CICP14, COQ8B, FBXO46, AMDHD2, MNT, MIER2, C1orf159, RRAS, TMEM259, SPSB3, CORO1B, PRICKLE3, OSBPL7, CDHR2, ERF, BICRA, ZFTRAF1,
SDCBP2, ZSWIM4, SNX33, ALDH3B1, RP4-583P15.15, TRADD, FASTK, RDH13, ZNF444, FHIP2B, RHBDF1, SLC49A3, D2HGDH, ANKRD13D, ABCC10, TMEM44, TMEM184A, RHBDF2, CDC42BPG, SLC75A1, RNF31, ARHGEF1, TRPM4, RP11-1212A22.1, WDR90,
TSC22D4, BRF1, ASB6, EPS8L2, SCAF1, ZFPM1, TSC2, DHX34, GIPC1, FRS3, PPP1R16A, PLPP2, PFKL, TRABD, FBXL19, LCAT, ZNF707, IRF7, MC1R, TP53I11, RUSC1, PRAP1, MGRN1, XRCC3, SEMA4C,
LLGL2, ATG2A, TAFAZZIN, RTEL1-TNFRSF6B, SP6, SH2B1, SYMPK, UPK1B, PKD1P6, GHDC, WDR81, SHROOM1, MIB2, INAVA, UCKL1, GET4, UNC93B2, ICOSLG, MAPK3, WDR24, HDAC10, CACTIN, DUS1L, CYBC1, NDOR1
